Organism: Rattus norvegicus
Source: Gene Ontology annotations
Aspect: biological process
Evidence codes: IEA electronic annotation; ISO sequence orthology; ISS sequence or structural similarity

Genes annotated directly (1):
- Cbln1 (cerebellin 1 precursor): involved in, ISS; IEA; ISO

GO term: negative regulation of inhibitory synapse assembly
Any process that stops, prevents or reduces the frequency, rate or extent of inhibitory synapse assembly.
Identifier: GO:1905703
Synonyms: down regulation of inhibitory synapse assembly; down regulation of inhibitory synapse formation; down-regulation of inhibitory synapse assembly; down-regulation of inhibitory synapse formation; downregulation of inhibitory synapse assembly; downregulation of inhibitory synapse formation
Parent terms: is a negative regulation of synapse assembly; is a regulation of inhibitory synapse assembly
Regulates: negatively regulates inhibitory synapse assembly
